BIOCARTA_IL12_PATHWAY
Rattus norvegicus, MSigDB C2, Enrichment Map gene sets

Note: members projected from human orthologs

Genes (17):
Cd3d Ifng Cd247 Ccr5 Jak2 Cxcr3 Stat4 Cd3e Il18r1 Map2k6 Il18 Mapk14 Mapk8 Cd3g Etv5 Jun Il12rb2
